mmu-miR-1b-5p
Mus musculus, DIANA-TarBase v9

Targets supported by HITS-CLIP (1):
- Abhd17c (abhydrolase domain containing 17C)
